# Bone Disease

Organism: Homo sapiens
Source: Enrichr library GeDiPNet 2023
Set type: genes associated with a disease
Resource: http://gedipnet.bicnirrh.res.in/

Genes (39):
- MIR17HG (miR-17-92a-1 cluster host gene)
- TMCO1 (transmembrane and coiled-coil domains 1)
- SLC26A2 (solute carrier family 26 member 2)
- ITGB1BP1 (integrin subunit beta 1 binding protein 1)
- ESR1 (estrogen receptor 1)
- KIF3A (kinesin family member 3A)
- SLC39A13 (solute carrier family 39 member 13)
- JAG1 (jagged canonical Notch ligand 1)
- NANS (N-acetylneuraminate synthase)
- RPS6KA3 (ribosomal protein S6 kinase A3)
- CHRNG (cholinergic receptor nicotinic gamma subunit)
- TGFB2 (transforming growth factor beta 2)
- TRPS1 (transcriptional repressor GATA binding 1)
- BMP2 (bone morphogenetic protein 2)
- LTBP3 (latent transforming growth factor beta binding protein 3)
- DLX5 (distal-less homeobox 5)
- NPPC (natriuretic peptide C)
- IFT80 (intraflagellar transport 80)
- PCSK5 (proprotein convertase subtilisin/kexin type 5)
- ZIC3 (Zic family zinc finger 3)
- ABL1 (ABL proto-oncogene 1, non-receptor tyrosine kinase)
- IGF2 (insulin like growth factor 2)
- TRPV4 (transient receptor potential cation channel subfamily V member 4)
- BMPR1B (bone morphogenetic protein receptor type 1B)
- CDKN2A (cyclin dependent kinase inhibitor 2A)
- SLC34A1 (solute carrier family 34 member 1)
- ANK1 (ankyrin 1)
- CBFB (core-binding factor subunit beta)
- AFF4 (ALF transcription elongation factor 4)
- HOXD11 (homeobox D11)
- TGFBR2 (transforming growth factor beta receptor 2)
- PDGFA (platelet derived growth factor subunit A)
- CHUK (component of inhibitor of nuclear factor kappa B kinase complex)
- MMP2 (matrix metallopeptidase 2)
- GLB1 (galactosidase beta 1)
- SH3PXD2B (SH3 and PX domains 2B)
- PTH (parathyroid hormone)
- NIPBL (NIPBL cohesin loading factor)
- ALDH7A1 (aldehyde dehydrogenase 7 family member A1)
